Organism: Nakaseomyces glabratus CBS 138
Source: Gene Ontology annotations
Aspect: biological process
Evidence codes: IEA electronic annotation

Genes annotated directly (1):
- CAGL0K03201g: acts upstream of or within, IEA

GO term: tetrahydrobiopterin biosynthetic process
The chemical reactions and pathways resulting in the formation of tetrahydrobiopterin, the reduced form of biopterin (2-amino-4-hydroxy-6-(1,2-dihydroxypropyl)-pteridine). It functions as a hydroxylation coenzyme, e.g. in the conversion of phenylalanine to tyrosine.
Identifier: GO:0006729
Synonyms: 5,6,7,8-tetrahydrobiopterin biosynthetic process; tetrahydrobiopterin anabolism; tetrahydrobiopterin biosynthesis; tetrahydrobiopterin formation; tetrahydrobiopterin synthesis
Parent terms: is a diol biosynthetic process; is a pteridine-containing compound biosynthetic process; is a tetrahydrobiopterin metabolic process
